GO term: postsynaptic membrane assembly
Species: Homo sapiens
Database: Gene Ontology annotations
Description: The aggregation, arrangement and bonding together of a set of components to form a postsynaptic membrane, a specialized area of membrane facing the presynaptic membrane on the tip of the nerve ending and separated from it by a minute cleft (the synaptic cleft).
Identifier: GO:0097104
Synonyms: post-synaptic membrane assembly
Parent terms: is a postsynaptic membrane organization; is a membrane assembly; part of postsynapse assembly
Child terms with annotated genes: neuroligin clustering involved in postsynaptic membrane assembly (3)
Aspect: biological process
Evidence codes: IBA biological aspect of ancestor; IEA electronic annotation; ISS sequence or structural similarity

Genes annotated directly (7):
- NLGN3 (neuroligin 3): involved in, ISS (occurs in pyramidal neuron; occurs in hippocampal neuron); IBA
- LRP4 (LDL receptor related protein 4): involved in, ISS; IEA
- NLGN2 (neuroligin 2): involved in, ISS; IEA
- NRXN2 (neurexin 2): involved in, ISS
- NLGN1 (neuroligin 1): involved in, ISS
- EPHB2 (EPH receptor B2): involved in, IEA
- NRXN1 (neurexin 1): involved in, ISS

Further genes annotated to more specific terms (1):
- CDH2 (cadherin 2)
